Organism: Schizosaccharomyces pombe
Source: PomBase single-locus phenotype annotations

Genes whose perturbation gives this phenotype (1):
- rtf1 (RNA polymerase I termination factor Rtf1): rtf1+ (wild_type, Overexpression, reporter gene assay) PMID:12840005

Phenotype: increased site-specific DNA replication termination at RTS1 barrier
A cellular process phenotype observed in the vegetative growth phase of the life cycle in which site-specific DNA replication termination at RTS1 barrier in the mating type region occurs to a greater extent than normal.
Identifier: FYPO:0005358
Synonyms: increased site-specific DNA replication termination at RTS1 barrier during vegetative growth
Parent terms: is a abnormal site-specific DNA replication termination at RTS1 barrier
